Organism: Gallus gallus
Source: Gene Ontology annotations
Aspect: biological process
Evidence codes: IBA biological aspect of ancestor; IEA electronic annotation

Genes annotated directly (5):
- AKAP9 (A-kinase anchoring protein 9): involved in, IBA; IEA
- CCDC66 (coiled-coil domain containing 66): involved in, IEA
- SLAIN2 (SLAIN motif family member 2): involved in, IBA; IEA
- TPX2: involved in, IEA
- TUBG1 (tubulin gamma 1): involved in, IEA

Genes annotated directly: involved in, IEA; IBA (5):
TUBGCP3, TUBGCP6, TUBGCP4, TUBGCP5, TUBGCP2

Genes annotated directly: involved in, IBA (8):
- PCNT (pericentrin)
- CCDC57 (coiled-coil domain containing 57)
- NDEL1 (nudE neurodevelopment protein 1 like 1)
- NEDD1 (NEDD1 gamma-tubulin ring complex targeting factor)
- LOC100859468 (SLAIN motif-containing protein-like)
- HAUS2 (HAUS augmin like complex subunit 2)
- NDE1 (nudE neurodevelopment protein 1)
- SLAIN1 (SLAIN motif family member 1)

Further genes annotated to more specific terms (3):
- CEP192 (centrosomal protein 192)
- MZT1 (mitotic spindle organizing protein 1)
- NIN (ninein)

GO term: microtubule nucleation
The process in which tubulin alpha-beta heterodimers begin aggregation to form an oligomeric tubulin structure (a microtubule seed). Microtubule nucleation is the initiating step in the formation of a microtubule in the absence of any existing microtubules ('de novo' microtubule formation).
Identifier: GO:0007020
Parent terms: is a microtubule cytoskeleton organization; part of microtubule polymerization
Child terms with annotated genes: microtubule nucleation by microtubule organizing center (3)
